LINC01312 (Homo sapiens): relations recorded in MSigDB transcription factor motif sets

LINC01312 has its expression controlled by GATA3; STAT5A; ZIC1; ZIC3.